Organism: Homo sapiens
Source: Harmonizome dataset NURSA Protein Complexes
Set type: protein complex
Association: protein-protein complex associations by identification of protein in complex recovered using IP-MS
Measurement: protein complex by immuno-precipitation followed by mass spectrometry

Genes (138):
- PFKP (phosphofructokinase, platelet)
- ACTG1 (actin gamma 1)
- TARDBP (TAR DNA binding protein)
- FABP5 (fatty acid binding protein 5)
- SMARCC1 (SWI/SNF related BAF chromatin remodeling complex subunit C1)
- TUBA3E (tubulin alpha 3e)
- PCBP1 (poly(rC) binding protein 1)
- HSPA8 (heat shock protein family A (Hsp70) member 8)
- TPR (translocated promoter region, nuclear basket protein)
- S100A7 (S100 calcium binding protein A7)
- SAR1B (secretion associated Ras related GTPase 1B)
- SERPINB4 (serpin family B member 4)
- CCAR2 (cell cycle and apoptosis regulator 2)
- CALML5 (calmodulin like 5)
- HRNR (hornerin)
- RFC2 (replication factor C subunit 2)
- SHANK3 (SH3 and multiple ankyrin repeat domains 3)
- ACTB (actin beta)
- FHL3 (four and a half LIM domains 3)
- PUF60 (poly(U) binding splicing factor 60)
- DSG1 (desmoglein 1)
- MAVS (mitochondrial antiviral signaling protein)
- WTAP (WT1 associated protein)
- DSP (desmoplakin)
- SMC1A (structural maintenance of chromosomes 1A)
- ANXA2 (annexin A2)
- PARP1 (poly(ADP-ribose) polymerase 1)
- HSPA1L (heat shock protein family A (Hsp70) member 1 like)
- GTF2I (general transcription factor IIi)
- TRIP13 (thyroid hormone receptor interactor 13)
- NUMA1 (nuclear mitotic apparatus protein 1)
- GSTP1 (glutathione S-transferase pi 1)
- RPLP0 (ribosomal protein lateral stalk subunit P0)
- SERPINB3 (serpin family B member 3)
- PPFIA1 (PPFI scaffold protein A1)
- HSPA5 (heat shock protein family A (Hsp70) member 5)
- CDC5L (cell division cycle 5 like)
- EFTUD2 (elongation factor Tu GTP binding domain containing 2)
- HSPA2 (heat shock protein family A (Hsp70) member 2)
- ACTG2 (actin gamma 2, smooth muscle)
- TRIM33 (tripartite motif containing 33)
- LMNA (lamin A/C)
- C4A (complement C4A (Chido/Rodgers blood group))
- DDX17 (DEAD-box helicase 17)
- HSPA1B (heat shock protein family A (Hsp70) member 1B)
- RFC5 (replication factor C subunit 5)
- HNRNPM (heterogeneous nuclear ribonucleoprotein M)
- KPRP (keratinocyte proline rich protein)
- AKAP13 (A-kinase anchoring protein 13)
- AHNAK (AHNAK nucleoprotein)
- TUBB2A (tubulin beta 2A class IIa)
- HSPA6 (heat shock protein family A (Hsp70) member 6)
- HNRNPU (heterogeneous nuclear ribonucleoprotein U)
- RPA1 (replication protein A1)
- TUBB3 (tubulin beta 3 class III)
- RACGAP1 (Rac GTPase activating protein 1)
- VIM (vimentin)
- FLG (filaggrin)
- HSPH1 (heat shock protein family H (Hsp110) member 1)
- MATR3 (matrin 3)
- DDX5 (DEAD-box helicase 5)
- XRCC5 (X-ray repair cross complementing 5)
- UBA52 (ubiquitin A-52 residue ribosomal protein fusion product 1)
- HSP90AB1 (heat shock protein 90 alpha family class B member 1)
- RGPD1 (RANBP2 like and GRIP domain containing 1)
- LARS1 (leucyl-tRNA synthetase 1)
- HCFC1 (host cell factor C1)
- JUP (junction plakoglobin)
- FLNA (filamin A)
- LIMS2 (LIM zinc finger domain containing 2)
- PTBP1 (polypyrimidine tract binding protein 1)
- RFC4 (replication factor C subunit 4)
- CHUK (component of inhibitor of nuclear factor kappa B kinase complex)
- PCMT1 (protein-L-isoaspartate (D-aspartate) O-methyltransferase)
- MKI67 (marker of proliferation Ki-67)
- TCOF1 (treacle ribosome biogenesis factor 1)
- PBX2 (PBX homeobox 2)
- POLDIP3 (DNA polymerase delta interacting protein 3)
- EEF1E1 (eukaryotic translation elongation factor 1 epsilon 1)
- PKP1 (plakophilin 1)
- FLG2 (filaggrin 2)
- RAB33B (RAB33B, member RAS oncogene family)
- MIF (macrophage migration inhibitory factor)
- CSTA (cystatin A)
- PPFIA2 (PPFI scaffold protein A2)
- HDAC1 (histone deacetylase 1)
- TUBB (tubulin beta class I)
- SBSN (suprabasin)
- EPRS1 (glutamyl-prolyl-tRNA synthetase 1)
- MDC1 (mediator of DNA damage checkpoint 1)
- CAD (carbamoyl-phosphate synthetase 2, aspartate transcarbamylase, and dihydroorotase)
- KHDRBS1 (KH RNA binding domain containing, signal transduction associated 1)
- FNBP4 (formin binding protein 4)
- ACTBL2 (actin beta like 2)
- RFC3 (replication factor C subunit 3)
- SMARCE1 (SWI/SNF related BAF chromatin remodeling complex subunit E1)
- DDX3Y (DEAD-box helicase 3 Y-linked)
- SYNCRIP (synaptotagmin binding cytoplasmic RNA interacting protein)
- DIAPH3 (diaphanous related formin 3)
- REPS1 (RALBP1 associated Eps domain containing 1)
- CLTC (clathrin heavy chain)
- HSPB1 (heat shock protein family B (small) member 1)
- DCD (dermcidin)
- RUVBL1 (RuvB like AAA ATPase 1)
- IKBKG (inhibitor of nuclear factor kappa B kinase regulatory subunit gamma)
- RAD50 (RAD50 double strand break repair protein)
- EEF1A1 (eukaryotic translation elongation factor 1 alpha 1)
- TOP2B (DNA topoisomerase II beta)
- PBRM1 (polybromo 1)
- CCDC6 (coiled-coil domain containing 6)
- PRDX2 (peroxiredoxin 2)
- WDR19 (WD repeat domain 19)
- MSH2 (mutS homolog 2)
- BLOC1S4 (biogenesis of lysosomal organelles complex 1 subunit 4)
- CYFIP1 (cytoplasmic FMR1 interacting protein 1)
- TUBB6 (tubulin beta 6 class V)
- MAD1L1 (mitotic arrest deficient 1 like 1)
- HNRNPK (heterogeneous nuclear ribonucleoprotein K)
- MTREX (Mtr4 exosome RNA helicase)
- PCBP2 (poly(rC) binding protein 2)
- SF3B1 (splicing factor 3b subunit 1)
- TUBB4B (tubulin beta 4B class IVb)
- EEF1A2 (eukaryotic translation elongation factor 1 alpha 2)
- RUVBL2 (RuvB like AAA ATPase 2)
- HSP90AA1 (heat shock protein 90 alpha family class A member 1)
- CTNND1 (catenin delta 1)
- GAPDH (glyceraldehyde-3-phosphate dehydrogenase)
- HSPA1A (heat shock protein family A (Hsp70) member 1A)
- HNRNPH1 (heterogeneous nuclear ribonucleoprotein H1)
- LYZ (lysozyme)
- IKBKB (inhibitor of nuclear factor kappa B kinase subunit beta)
- DDX19B (DEAD-box helicase 19B)
- GATAD2B (GATA zinc finger domain containing 2B)
- IRAG2 (inositol 1,4,5-triphosphate receptor associated 2)
- TUBA1C (tubulin alpha 1c)
- CDSN (corneodesmosin)
- TOP2A (DNA topoisomerase II alpha)
- NOLC1 (nucleolar and coiled-body phosphoprotein 1)

Set: BL3172 (MAVS)
